GO term: face development
Species: Canis lupus familiaris
Database: Gene Ontology annotations
Description: The biological process whose specific outcome is the progression of a face from an initial condition to its mature state. The face is the ventral division of the head.
Identifier: GO:0060324
Parent terms: is a animal gross anatomical part developmental process; part of head development
Child terms with annotated genes: face morphogenesis (10)
Aspect: biological process
Evidence codes: IEA electronic annotation

Genes annotated directly: involved in, IEA (4):
- CHD7 (chromodomain helicase DNA binding protein 7)
- WNT5A (Wnt family member 5A)
- EDNRA (endothelin receptor type A)
- ANKRD11 (ankyrin repeat domain containing 11)

Further genes annotated to more specific terms (10):
- CRISPLD1 (cysteine rich secretory protein LCCL domain containing 1)
- CRISPLD2 (cysteine rich secretory protein LCCL domain containing 2)
- EP300 (E1A binding protein p300)
- MSX1 (msh homeobox 1)
- NIPBL (NIPBL cohesin loading factor)
- PRICKLE1 (prickle planar cell polarity protein 1)
- STRA6 (signaling receptor and transporter of retinol STRA6)
- TGFB1 (transforming growth factor beta 1)
- TGFB2 (transforming growth factor beta 2)
- TGFB3 (transforming growth factor beta 3)
